# Prostaglandin formation from dihomo gama-linoleic acid

Organism: Homo sapiens
Source: EHMN, ConsensusPathDB

Genes (31):
- ALOX15 (arachidonate 15-lipoxygenase)
- CBR1 (carbonyl reductase 1)
- HPGD (15-hydroxyprostaglandin dehydrogenase)
- NUP107 (nucleoporin 107)
- NUP133 (nucleoporin 133)
- NUP153 (nucleoporin 153)
- NUP155 (nucleoporin 155)
- NUP160 (nucleoporin 160)
- NUP188 (nucleoporin 188)
- NUP205 (nucleoporin 205)
- NUP210 (nucleoporin 210)
- NUP210L (nucleoporin 210 like)
- NUP214 (nucleoporin 214)
- NUP35 (nucleoporin 35)
- NUP37 (nucleoporin 37)
- NUP42 (nucleoporin 42)
- NUP43 (nucleoporin 43)
- NUP50 (nucleoporin 50)
- NUP54 (nucleoporin 54)
- NUP58 (nucleoporin 58)
- NUP62 (nucleoporin 62)
- NUP62CL (nucleoporin 62 C-terminal like)
- NUP85 (nucleoporin 85)
- NUP88 (nucleoporin 88)
- NUP93 (nucleoporin 93)
- NUP98 (nucleoporin 98 and 96 precursor)
- PTGES3 (prostaglandin E synthase 3)
- PTGS1 (prostaglandin-endoperoxide synthase 1)
- PTGS2 (prostaglandin-endoperoxide synthase 2)
- RANBP2 (RAN binding protein 2)
- SETD4 (SET domain containing 4)
